# H3K36me3_Chondrocytes from Bone Marrow Derived Mesenchymal Stem Cell Cultured Cells

Organism: Homo sapiens
Source: Harmonizome dataset Roadmap Epigenomics Histone Modification Site Profiles
Set type: histone modification site profile
Association: gene-histone modification site profile associations by modification of histone near gene in cell or tissue
Measurement: histone DNA-binding by ChIP-seq

Genes (91):
MIR671, MIR3606, LOC100130705, KCTD4, GNG3, MIR4672, ITGB1BP2, SCARNA7, MIR3186, MIR4292, MIR3121, RPL19P12, SNORA59A, MIR140, SNORA59B, CYCSP52, SNORA54, SNORD114-1, MIR186, TMED10P1, MIR4732, SNORA5A, SNORA10, TAS2R5, KDM6B,
SNORD121A, TP53TG5, SNORA68, SNORD83A, SNORD88B, MIR103A1, MTA2, HOXD4, MVP, CD27, LOC728024, PRO0611, ETFBKMT, SNORD53, TAS2R19, SNORA55, PARD6A, SNORA58, MIR103B1, SNORD15B, SNORD11, ITPRIP, CATSPERQ, SNORA64, UQCRBP1,
CLDN15, MIR1206, PTPRA, SNORD58C, TAS2R4, ZNHIT2, SNORD30, GNB3, PRR4, MIR3662, POLN, MIR643, SNORD34, SNORD138, SLC26A10P, MIR5047, MIR1185-1, MIR4685, OR10AD1, ACD, SH3GL1P2, LOC100506548, MIR4730, SELENOH, SNORD33,
MIR4653, SNORD29, SNORD88A, SNORD35A, TMOD4, SNORD97, LOC100128176, PCDHGA6, SNORD31, AGER, SNORD119, SNORD87, SNORD22, SNORA33, GHRLOS, GPR146
